MFSD8 (Homo sapiens): relations recorded in curated interaction databases

MFSD8 interacts with ADGRE5 (IntAct/BioGRID) [PMID 28514442, 33961781]; ADGRG5 (IntAct/BioGRID) [PMID 28514442, 33961781]; ASGR2 (IntAct/BioGRID) [PMID 26186194, 28514442, 33961781]; AVPR2 (BioGRID) [PMID 33961781]; BSCL2 (BioGRID) [PMID 33961781]; C3AR1 (IntAct/BioGRID) [PMID 28514442, 33961781]; C5AR1 (BioGRID) [PMID 33961781]; CACNG1 (BioGRID) [PMID 33961781]; CAV2 (BioGRID) [PMID 33961781]; CCR6 (BioGRID) [PMID 33961781]; CD53 (BioGRID) [PMID 33961781]; CMTM5 (BioGRID) [PMID 33961781]; CXCR4 (BioGRID) [PMID 33961781]; CYB5R1 (IntAct/BioGRID) [PMID 28514442, 33961781]; DNAJC19 (IntAct/BioGRID) [PMID 28514442]; EBP (IntAct/BioGRID) [PMID 28514442]; ENDOD1 (BioGRID) [PMID 33961781]; EPHX1 (IntAct/BioGRID) [PMID 28514442, 33961781]; FAM241A (BioGRID) [PMID 33961781]; FPR2 (IntAct/BioGRID) [PMID 28514442, 33961781]; FZD10 (BioGRID) [PMID 33961781]; GABBR1 (BioGRID) [PMID 33961781]; GPR17 (BioGRID) [PMID 33961781]; GPR21 (IntAct/BioGRID) [PMID 28514442, 33961781]; GPR88 (BioGRID) [PMID 33961781].
MFSD8 interacts with HLA-DQA1 (BioGRID) [PMID 26186194, 28514442, 33961781]; HTR2C (BioGRID) [PMID 33961781]; IL7R (BioGRID) [PMID 33961781]; IPPK (IntAct/BioGRID) [PMID 28514442, 33961781]; KDSR (BioGRID) [PMID 33961781]; KLRC4 (BioGRID) [PMID 33961781]; KRTCAP3 (BioGRID) [PMID 33961781]; LAMP2 (BioGRID) [PMID 34079125]; LAMP3 (BioGRID) [PMID 34079125]; LAMTOR1 (BioGRID) [PMID 34079125]; LPAR1 (IntAct/BioGRID) [PMID 26186194, 28514442, 33961781]; OPRL1 (BioGRID) [PMID 33961781]; P2RY12 (IntAct/BioGRID) [PMID 26186194, 28514442, 33961781]; PDE3A (BioGRID) [PMID 33961781]; PTGIR (IntAct/BioGRID) [PMID 28514442, 33961781]; PTPRN (IntAct/BioGRID) [PMID 28514442, 33961781]; RAB2A (BioGRID) [PMID 34079125]; RAB9A (BioGRID) [PMID 34079125]; S1PR2 (BioGRID) [PMID 33961781]; SLC18A2 (BioGRID) [PMID 33961781]; SLC22A16 (IntAct/BioGRID) [PMID 28514442, 33961781]; SLC22A4 (BioGRID) [PMID 33961781]; SLC22A9 (IntAct/BioGRID) [PMID 28514442, 33961781]; SLC43A3 (BioGRID) [PMID 33961781]; SLC7A1 (BioGRID) [PMID 33961781].
MFSD8 interacts with SPPL2B (BioGRID) [PMID 33961781]; TACR3 (BioGRID) [PMID 33961781]; TNFSF8 (IntAct/BioGRID) [PMID 28514442, 33961781]; TPRA1 (IntAct/BioGRID) [PMID 28514442, 33961781]; TSPAN15 (BioGRID) [PMID 33961781]; YIPF3 (IntAct/BioGRID) [PMID 28514442, 33961781]; YTHDC1 (BioGRID) [PMID 34048709]; ZACN (IntAct/BioGRID) [PMID 26186194, 28514442, 33961781].